Organism: Homo sapiens
Source: DSigDB
Evidence: text mining of abstracts

Genes named with it (1):
- SLC25A21 (solute carrier family 25 member 21): PMID 24778323, 20594968, 22077408, 20629736, 21124824, 21182873

Compound: EFLORNITHINE
